Muscular Dystrophy, Facioscapulohumeral
Homo sapiens, DisGeNET, curated associations

UMLS: C0238288
Class: Disease or Syndrome

Associated genes (13):
- SMCHD1 (structural maintenance of chromosomes flexible hinge domain containing 1): score 0.60; GENOMICS_ENGLAND, ORPHANET; 3 papers
- DUX4 (double homeobox 4): score 0.60; CTD, ORPHANET; 1 papers
- FRG1 (FSHD region gene 1): score 0.40; ORPHANET; 3 papers
- DUX4L1 (double homeobox 4 like 1 (pseudogene)): score 0.35; ORPHANET; 0 papers
- LUM (lumican): score 0.31; CTD; 1 papers
- ACAN (aggrecan): score 0.30; CTD; 1 papers
- CDKN1A (cyclin dependent kinase inhibitor 1A): score 0.30; CTD; 1 papers
- COL3A1 (collagen type III alpha 1 chain): score 0.30; CTD; 1 papers
- DCN (decorin): score 0.30; CTD; 1 papers
- ELN (elastin): score 0.30; CTD; 1 papers
- GSTT2 (glutathione S-transferase theta 2 (gene/pseudogene)): score 0.30; CTD; 1 papers
- HSPA1B (heat shock protein family A (Hsp70) member 1B): score 0.30; CTD; 1 papers
- HSPA4 (heat shock protein family A (Hsp70) member 4): score 0.30; CTD; 1 papers
